mitochondrial ATP transmembrane transport
Candida albicans SC5314, Gene Ontology annotations

The process in which ATP is transported across a mitochondrial membrane, into or out of the mitochondrion.

Identifier: GO:1990544
Parent terms: is a ATP transport; is a purine-containing compound transmembrane transport; is a nucleotide transmembrane transport
Aspect: biological process
Evidence codes: IBA biological aspect of ancestor; IEA electronic annotation

Genes annotated directly (1):
- PET9 (ADP/ATP carrier protein): acts upstream of or within, IEA | involved in, IBA
